# CAK-ERCC2 complex

Organism: Drosophila melanogaster
Source: Gene Ontology annotations
Aspect: cellular component
Evidence codes: IBA biological aspect of ancestor

A protein complex formed by the association of the cyclin-dependent protein kinase activating kinase (CAK) holoenzyme complex with ERCC2.

Genes annotated directly (1):
- Mat1 (Menage a trois 1): part of, IBA

Identifier: GO:0070516
Synonyms: cyclin-dependent protein kinase activating kinase holoenzyme-ERCC2 complex
Parent terms: is a nuclear protein-containing complex
